# distal tubule development

Organism: Danio rerio
Source: FishEnrichr library Phenotype GeneRIF Predicted zscore
Set type: genes predicted for the term from their co-expression with genes already linked to it

Genes (89):
agt ahctf1 ajuba aldh8a1 anxa4 atp1a1a.5 atp1b1a aurka bace2 bmb brca2 buc ca15b caprin2 cat cdh1 csad ctnna1 cxadr cxcl12a cyp11a1.1 cyp3a65 dazl ddc dhrs9
dio1 dnmt1 dtl eepd1 enc3 erbb3b fdx1 flii foxa3 furina gspt1l hmmr hmox1a ifi30a ihha ildr1b irag2 jmjd6 kif11 llgl2 lnx2b lrp2a met mid1ip1l mtrex
mttp myh9a mylipa ncapd2 nherf1a nus1 p2rx4a pak4 pard6gb pax8 pitpnaa plk1 pllp plxnb2a.1 pwp2h ren rrm2 sass6 slc12a3 slc25a25a slc26a6l1 slc2a2 slc31a1 slc4a2a slc9a3.2
slco1d1 st14a st3gal7 tjp3 tm4sf4 tm4sf5 tmprss4a tnpo2a top2a tpcn2 trpm7 ttpa uhrf1 urb2
